GO term: regulation of centrosome cycle
Species: Danio rerio
Database: Gene Ontology annotations
Description: Any process that modulates the frequency, rate or extent of the centrosome cycle, the processes of centrosome duplication and separation.
Identifier: GO:0046605
Parent terms: is a regulation of cell cycle process; is a regulation of microtubule-based process; is a regulation of cellular component organization
Regulates: regulates centrosome cycle
Child terms with annotated genes: regulation of centrosome duplication (15); negative regulation of centrosome cycle (3)
Aspect: biological process
Evidence codes: IBA biological aspect of ancestor

Genes annotated directly (1):
- saxo6 (stabilizer of axonemal microtubules 6): involved in, IBA

Further genes annotated to more specific terms (14):
plk4, spice1, rock2b, cep76, kat2b, npm1b, ccnf, rock2a, npm1a, stil, cep120, chordc1b, sass6, ppp1r35
